Gene set: sulfur amino acid biosynthetic process (GO:0000097)
Species: Saccharomyces cerevisiae
Database: YeastEnrichr library GO Biological Process 2018
Set type: genes annotated to a Gene Ontology biological process

Genes (12):
- HOM2 (aspartate-semialdehyde dehydrogenase)
- MET22 (3'(2'),5'-bisphosphate nucleotidase)
- MET13 (methylenetetrahydrofolate reductase (NAD(P)H) MET13)
- HOM3 (aspartate kinase)
- STR3 (cystathionine beta-lyase STR3)
- CYS3 (cystathionine gamma-lyase CYS3)
- HOM6 (homoserine dehydrogenase)
- MET12 (methylenetetrahydrofolate reductase (NAD(P)H) MET12)
- MET5 (sulfite reductase (NADPH) subunit beta)
- MET2 (homoserine O-acetyltransferase)
- MET6 (5-methyltetrahydropteroyltriglutamate-homocysteine S-methyltransferase)
- MET17 (bifunctional cysteine synthase/O-acetylhomoserine aminocarboxypropyltransferase MET17)
